Organism: Homo sapiens
Source: Harmonizome dataset GO Biological Process Annotations 2023
Set type: biological process
Association: gene-biological process associations from curated gene annotations
Measurement: association by literature curation

Genes (13):
- SNAI1 (snail family transcriptional repressor 1)
- MESP2 (mesoderm posterior bHLH transcription factor 2)
- MESP1 (mesoderm posterior bHLH transcription factor 1)
- TBX19 (T-box transcription factor 19)
- SCX (scleraxis bHLH transcription factor)
- CRB2 (crumbs cell polarity complex component 2)
- BMPR2 (bone morphogenetic protein receptor type 2)
- TBX3 (T-box transcription factor 3)
- TBXT (T-box transcription factor T)
- EOMES (eomesodermin)
- AHDC1 (AT-hook DNA binding motif containing 1)
- SMAD2 (SMAD family member 2)
- MSGN1 (mesogenin 1)

Gene list: mesoderm morphogenesis
The process in which the anatomical structures of the mesoderm are generated and organized. (Gene Ontology, GO_0048332)
Link: http://amigo.geneontology.org/amigo/term/GO_0048332
